epigenetic programing of male pronucleus
Macaca mulatta, Gene Ontology annotations

The global programming of epigenetic modifications in the male pronucleus of the newly fertilized zygote. The most major change in the paternal genome is DNA demethylation, which takes place before the first cell division.

Identifier: GO:0044727
Synonyms: epigenetic reprograming of male pronucleus; epigenetic reprograming of paternal genome in zygote
Parent terms: is a epigenetic programming in the zygotic pronuclei
Aspect: biological process
Evidence codes: IBA biological aspect of ancestor; IEA electronic annotation

Genes annotated directly (2):
- TET3 (tet methylcytosine dioxygenase 3): involved in, IEA
- STPG4 (sperm-tail PG-rich repeat containing 4): involved in, IBA; IEA
